PDCL2 (Homo sapiens): relations recorded in curated interaction databases

PDCL2 interacts with ACTBL2 (BioGRID) [PMID 33961781]; GOLGA1 (BioGRID) [PMID 25416956, 32296183]; HYCC2 (BioGRID) [PMID 32296183]; PDCL3 (BioGRID) [PMID 33961781]; REST (BioGRID) [PMID 27976729]; STEEP1 (BioGRID) [PMID 25416956]; UNC13B (BioGRID) [PMID 32296183]; YWHAB (HPRD) [PMID 12424248].